GO term: regulation by virus of viral protein levels in host cell
Species: Bos taurus
Database: Gene Ontology annotations
Description: Any virus-mediated process that modulates the levels of viral proteins in a cell.
Identifier: GO:0046719
Synonyms: regulation of viral protein levels
Parent terms: is a regulation of viral process; is a regulation of biological quality
Child terms with annotated genes: intracellular transport of viral protein in host cell (1); positive regulation by virus of viral protein levels in host cell (1)
Aspect: biological process
Evidence codes: IMP mutant phenotype

Genes annotated directly (1):
- CSNK2B (casein kinase 2 beta): involved in, IMP (has input UniProtKB:Q4VW77) PMID:19692545

Further genes annotated to more specific terms (2):
- LOC100139670 (interferon-induced protein with tetratricopeptide repeats 1)
- TBC1D20 (TBC1 domain family member 20)
